Organism: Homo sapiens
Source: Harmonizome dataset HPO Gene-Disease Associations
Set type: phenotype
Association: gene-phenotype associations by mapping disease genes to disease phenotypes
Measurement: association by data aggregation

Genes (23):
- ADAMTSL2 (ADAMTS like 2)
- COL2A1 (collagen type II alpha 1 chain)
- DHCR7 (7-dehydrocholesterol reductase)
- EBP (EBP cholestenol delta-isomerase)
- FBN1 (fibrillin 1)
- FLNA (filamin A)
- FLNB (filamin B)
- FOXI1 (forkhead box I1)
- FRAS1 (Fraser extracellular matrix complex subunit 1)
- FREM2 (FRAS1 related extracellular matrix 2)
- GRIP1 (glutamate receptor interacting protein 1)
- HOXD13 (homeobox D13)
- HYLS1 (HYLS1 centriolar and ciliogenesis associated)
- IDUA (alpha-L-iduronidase)
- KCNJ10 (potassium inwardly rectifying channel subfamily J member 10)
- KIF7 (kinesin family member 7)
- MGP (matrix Gla protein)
- PCNT (pericentrin)
- RMRP (RNA component of mitochondrial RNA processing endoribonuclease)
- SLC26A2 (solute carrier family 26 member 2)
- SLC26A4 (solute carrier family 26 member 4)
- SMAD4 (SMAD family member 4)
- WNT3 (Wnt family member 3)

Set: tracheal stenosis
Link: http://compbio.charite.de/hpoweb/showterm?id=HP:0002777
